# Melorheostosis with Osteopoikilosis

Organism: Rattus norvegicus
Source: Rat Genome Database disease ontology annotations
Evidence codes: ISO sequence orthology

Genes annotated directly (1):
- Lemd3 (LEM domain containing 3): ISO from ClinVar PMID:12749062

Identifier: DOID:9005750
Parent terms: is a Osteopoikilosis; is a melorheostosis
